actin filament bundle assembly (GO:0051017)
Mus musculus, miEAA, GO Annotations indirect mature

microRNAs (90):
mmu-miR-15a-5p, mmu-miR-7650-3p, mmu-miR-1191b-3p, mmu-miR-150-5p, mmu-miR-30e-5p, mmu-miR-34b-3p, mmu-miR-668-3p, mmu-miR-17-3p, mmu-miR-425-5p, mmu-miR-155-5p, mmu-miR-297a-5p, mmu-miR-674-5p, mmu-miR-3059-5p, mmu-miR-466k, mmu-miR-301b-3p, mmu-miR-743b-5p, mmu-miR-466c-5p, mmu-miR-362-3p, mmu-miR-302a-3p, mmu-miR-3473d, mmu-miR-466e-5p, mmu-miR-190a-5p, mmu-miR-3110-5p, mmu-miR-495-3p, mmu-miR-181a-5p,
mmu-miR-19b-3p, mmu-miR-669f-3p, mmu-miR-671-5p, mmu-miR-3085-3p, mmu-miR-130b-3p, mmu-miR-329-3p, mmu-miR-9-5p, mmu-miR-136-5p, mmu-miR-466o-5p, mmu-miR-302b-3p, mmu-miR-1264-3p, mmu-miR-3963, mmu-miR-467f, mmu-miR-1187, mmu-miR-1192, mmu-miR-669b-5p, mmu-miR-758-3p, mmu-miR-466m-3p, mmu-miR-3079-5p, mmu-miR-26a-5p, mmu-miR-291a-3p, mmu-let-7b-5p, mmu-miR-541-5p, mmu-miR-5125, mmu-miR-10a-5p,
mmu-miR-340-5p, mmu-miR-362-5p, mmu-miR-466i-3p, mmu-miR-129-2-3p, mmu-miR-105, mmu-miR-124-3p, mmu-miR-377-3p, mmu-miR-129-1-3p, mmu-miR-466l-5p, mmu-miR-5127, mmu-miR-10b-5p, mmu-miR-568, mmu-miR-34b-5p, mmu-miR-298-5p, mmu-miR-200a-3p, mmu-miR-1224-5p, mmu-miR-466o-3p, mmu-miR-3470a, mmu-miR-302d-3p, mmu-miR-295-3p, mmu-miR-24-3p, mmu-miR-223-3p, mmu-miR-466a-5p, mmu-miR-5101, mmu-miR-466f-3p,
mmu-miR-141-3p, mmu-miR-17-5p, mmu-miR-1958, mmu-miR-301a-3p, mmu-miR-324-3p, mmu-miR-466f-5p, mmu-miR-3064-5p, mmu-miR-466p-5p, mmu-miR-130a-3p, mmu-miR-1912-3p, mmu-miR-294-3p, mmu-miR-709, mmu-miR-466i-5p, mmu-miR-466d-5p, mmu-miR-466b-5p
